# GO0030061 mitochondrial crista

Organism: Rattus norvegicus
Source: miEAA, miRWalk GO mature

microRNAs (1):
rno-miR-1-3p
